microRNA set: intronic transcription regulatory region sequence-specific DNA binding (GO:0001161)
Species: Homo sapiens
Database: miEAA, GO Annotations indirect mature

microRNAs (19):
hsa-let-7f-5p, hsa-miR-1244, hsa-miR-150-5p, hsa-miR-203a-3p, hsa-miR-26b-5p, hsa-miR-4463, hsa-miR-4494, hsa-miR-4703-3p, hsa-miR-4779, hsa-miR-5697, hsa-miR-6081, hsa-miR-6778-3p, hsa-miR-6814-5p, hsa-miR-6894-5p, hsa-miR-7154-3p, hsa-miR-759, hsa-miR-765, hsa-miR-766-5p, hsa-miR-7847-3p
